rhodopsin kinase activity
Macaca mulatta, Gene Ontology annotations

Catalysis of the reaction: ATP + rhodopsin = ADP + phosphorhodopsin.

Identifier: GO:0050254
Synonyms: rhodopsin kinase (phosphorylating) activity
Parent terms: is a G protein-coupled receptor kinase activity
Aspect: molecular function
Evidence codes: IBA biological aspect of ancestor; IEA electronic annotation

Genes annotated directly (2):
- GRK1 (G protein-coupled receptor kinase 1): enables, IBA; IEA
- GRK7 (G protein-coupled receptor kinase 7): enables, IBA; IEA
